FAM171A2
Homo sapiens, Enrichr library BioPlex 2017

Set type: proteins that physically interact with the named protein or belong to its complex
Resource: http://bioplex.hms.harvard.edu/

Genes (17):
- GNAZ (G protein subunit alpha z)
- GJB7 (gap junction protein beta 7)
- KLRG2 (killer cell lectin like receptor G2)
- NCR3LG1 (natural killer cell cytotoxicity receptor 3 ligand 1)
- JPH4 (junctophilin 4)
- PCDHGB4 (protocadherin gamma subfamily B, 4)
- CDC50B (cell division cycle 50 P4-ATPase accessory subunit B)
- NTRK3 (neurotrophic receptor tyrosine kinase 3)
- LILRB3 (leukocyte immunoglobulin like receptor B3)
- EFNB2 (ephrin B2)
- IDO2 (indoleamine 2,3-dioxygenase 2)
- BTNL3 (butyrophilin like 3)
- P4HA3 (prolyl 4-hydroxylase subunit alpha 3)
- SLC39A5 (solute carrier family 39 member 5)
- PCDHGB1 (protocadherin gamma subfamily B, 1)
- FAM171B (family with sequence similarity 171 member B)
- BTN2A1 (butyrophilin subfamily 2 member A1)
